# ash1 (absent, small, or homeotic discs 1) (part 2 of 3)

Organism: Drosophila melanogaster
Source: TFLink, small- and large-scale evidence

Targets, continued:
CG34229, CG34231, CG34242-RA, CG34250, CG34263, CG34284, CG34284-RA, CG34288, CG34290, CG34293, CG34299, CG34308, CG34310, CG34313, CG34315, CG34316, CG34317-RA, CG34323, CG34331, CG34331-RA, CG34334, CG34339-RB, CG34345, CG34346-RD, CG34348,
CG34352-RA, CG34355, CG34359-RC, CG3436, CG3437, CG34370, CG34376, CG34396, CG34404, CG34406, CG34408, CG34415-RC, CG34417, CG34423, CG34423-RA, CG34424-RA, CG34436, CG34436-RA, CG34457, CG3448, CG3500, CG3505, CG3511, CG3520, CG3529,
CG3534, CG3548, CG3552, CG3566, CG3587, CG3589, CG3594, CG3603, CG3609, CG3618, CG3625, CG3626, CG3632, CG3635, CG3641, CG3651, CG3652, CG3662, CG3663, CG3698, CG3702, CG3704, CG3719, CG3726, CG3732,
CG3735, CG3740, CG3744, CG3764, CG3770, CG3776, CG3777, CG3788, CG3793, CG3803, CG3808, CG3815, CG3829, CG3847, CG3860, CG3862, CG3894, CG3902, CG3907, CG3909, CG3918, CG3919, CG3939, CG3961, CG3984,
CG4004, CG40045, CG40045-RA, CG40191, CG40191-RB, CG4022, CG4025, CG4036, CG4041, CG4042, CG40451-RA, CG40485, CG40485-RA, CG4049, CG4069, CG4074, CG4080, CG4098, CG4101, CG41099, CG41128, CG4119, CG41378, CG41378-RA, CG41623-RA,
CG4174, CG4186, CG4199, CG4210, CG42232, CG42233, CG42233-RB, CG42238, CG42238-RA, CG42239, CG42239-RA, CG42245, CG42245-RA, CG42258, CG42260, CG42260-RA, CG42271, CG4230, CG42303-RA, CG42304, CG42306, CG42307, CG42313-RA, CG42321-RH, CG42324,
CG42325, CG42326, CG42326-RD, CG42327, CG42331, CG42336, CG42340, CG42353, CG42354, CG42360, CG42361, CG42361-RA, CG42363-RA, CG42371, CG42372, CG42372-RA, CG42374-RA, CG42376, CG42379, CG4238, CG42380, CG42381, CG42382, CG42388-RF, CG42389-RG,
CG4239, CG42391, CG42394, CG42445, CG42455, CG42486, CG42488, CG42495, CG42496, CG42497, CG4250, CG42507, CG42512, CG42514, CG42516, CG42524, CG42526, CG42535, CG42535-RA, CG42536, CG42536-RA, CG42538, CG42542, CG42550-RA, CG42554,
CG42558, CG42564, CG42568, CG42588, CG4259, CG42613, CG42656, CG42658, CG42663, CG42663-RB, CG4267, CG42671, CG42674, CG42675, CG42676, CG42680, CG4269, CG42694, CG42697, CG42699, CG42709, CG42711, CG42717, CG42724, CG42740-RA,
CG42747, CG42775-RA, CG4278, CG42788, CG42806-RB, CG4281, CG42810, CG42813-RA, CG4282, CG42832, CG42833, CG42833-RA, CG42854, CG4287, CG4291, CG4293, CG4294, CG4297, CG4301, CG43052, CG43062-RA, CG43066, CG43078, CG43088, CG43102,
CG43103-RA, CG43113, CG43124, CG43124-RA, CG4313, CG43155, CG43163, CG43165, CG4318, CG43190, CG43191, CG43210, CG43218, CG43229, CG43245, CG43248, CG43273, CG43291, CG43293, CG43295, CG43316, CG43317, CG4332, CG43322, CG43333,
CG43346, CG43348, CG43367, CG4338, CG43389, CG4360, CG43658, CG43736, CG43737, CG43739, CG43783, CG43784, CG43796, CG43844, CG43886, CG4390, CG43954, CG44004, CG44014, CG4404, CG44040, CG44088, CG44139, CG44194, CG4424,
CG44242, CG44245, CG44247, CG44249, CG44286, CG44303, CG44325, CG4440, CG44428, CG4446, CG4452, CG44532, CG4455, CG4459, CG4476, CG44774, CG44837, CG44838, CG4496, CG4497, CG45049, CG45071, CG45079, CG45085, CG45086,
CG45087, CG45088, CG45089, CG45092, CG45099, CG45100, CG45101, CG4511, CG45218, CG4537, CG45428, CG4553, CG4554, CG4558, CG4565, CG4570, CG4572, CG4592, CG4593, CG4596, CG4598, CG4610, CG4611, CG4612, CG4615,
CG4617, CG4619, CG4627, CG46280, CG46281, CG46303, CG46306, CG46307, CG46309, CG46310, CG46311, CG46312, CG46314, CG46320, CG46339, CG46385, CG4639, CG4645, CG4658, CG4676, CG4678, CG4686, CG4707, CG4730, CG4733,
CG4768, CG4789, CG4793, CG4806, CG4820, CG4822, CG4826, CG4831, CG4842, CG4853, CG4854, CG4856, CG4860, CG4866, CG4880, CG4882, CG4884, CG4887, CG4896, CG4911, CG4927, CG4935, CG4942, CG4949, CG4957,
CG4970, CG4972, CG4975, CG4984, CG4991, CG4995, CG5003, CG5004, CG5013, CG5026, CG5039, CG5043, CG5056, CG5068, CG5080, CG5087, CG5104, CG5112, CG5114, CG5116, CG5126, CG5131, CG5134, CG5135, CG5149,
CG5167, CG5174, CG5180, CG5188, CG5191, CG5196, CG5199, CG5214, CG5245, CG5250, CG5273, CG5274, CG5275, CG5276, CG5281, CG5290, CG5292, CG5302, CG5321, CG5323, CG5327, CG5335, CG5339, CG5346, CG5355,
CG5359, CG5364, CG5377, CG5381, CG5388, CG5390, CG5439, CG5445, CG5446, CG5447, CG5455, CG5466, CG5478, CG5493, CG5500, CG5510, CG5515, CG5516, CG5535, CG5554, CG5555, CG5558, CG5567, CG5568, CG5569,
CG5577, CG5592, CG5608, CG5611, CG5646, CG5653, CG5664, CG5674, CG5676, CG5704, CG5707, CG5708, CG5715, CG5726, CG5727, CG5731, CG5742, CG5746, CG5757, CG5767, CG5773, CG5776, CG5787, CG5793, CG5800,
CG5805, CG5808, CG5810, CG5822, CG5823, CG5828, CG5835, CG5846, CG5850, CG5853, CG5854, CG5861, CG5877, CG5880, CG5885, CG5886, CG5888, CG5913, CG5916, CG5934, CG5938, CG5946, CG5953, CG5958, CG5961,
CG5973, CG5986, CG5989, CG6000, CG6001, CG6005, CG6006, CG6013, CG6015, CG6023, CG6028, CG6040, CG6083, CG6094, CG6106, CG6126, CG6144, CG6163, CG6168, CG6178, CG6180, CG6191, CG6195, CG6204, CG6230,
CG6231, CG6236, CG6254, CG6271, CG6276, CG6277, CG6282, CG6287, CG6293, CG6294, CG6299, CG6301, CG6310, CG6316, CG6321, CG6324, CG6325, CG6329, CG6333, CG6340, CG6357, CG6409, CG6418, CG6420, CG6421,
CG6424, CG6425, CG6428, CG6429, CG6443, CG6454, CG6465, CG6470, CG6479, CG6482, CG6511, CG6537, CG6547-RA, CG6565, CG6567, CG6574, CG6583, CG6607, CG6610, CG6638, CG6654, CG6656, CG6664, CG6665, CG6674,
CG6675, CG6678, CG6683, CG6685, CG6686, CG6689, CG6695, CG6700, CG6701, CG6707, CG6726, CG6761, CG6766, CG6769, CG6785, CG6788, CG6791, CG6805, CG6830, CG6833, CG6843, CG6845, CG6847, CG6854, CG6878,
CG6891, CG6908, CG6912, CG6922, CG6923, CG6928, CG6933, CG6937, CG6961, CG6962, CG6983, CG6984, CG6985, CG6994, CG6999, CG7006, CG7011, CG7024, CG7029, CG7044, CG7049, CG7054, CG7071, CG7091, CG7099,
CG7101, CG7110, CG7115, CG7120, CG7130, CG7133, CG7139, CG7148, CG7149, CG7156, CG7166, CG7168, CG7182, CG7183, CG7194, CG7202, CG7208, CG7220, CG7222, CG7227, CG7239, CG7246, CG7255, CG7272, CG7275,
CG7289, CG7322, CG7326, CG7328, CG7341, CG7369, CG7370, CG7376, CG7379, CG7381, CG7382, CG7386, CG7394, CG7407, CG7408, CG7420, CG7453, CG7458, CG7460, CG7477, CG7484, CG7488, CG7492, CG7509, CG7518,
CG7519, CG7523, CG7530, CG7536, CG7546, CG7550, CG7556, CG7564, CG7565, CG7582, CG7600, CG7627, CG7632, CG7646, CG7647, CG7656, CG7668, CG7685, CG7692, CG7706, CG7707, CG7720, CG7728, CG7730, CG7737,
CG7739, CG7744, CG7745, CG7747, CG7755, CG7772, CG7778, CG7781, CG7785, CG7789, CG7791, CG7800, CG7806, CG7810, CG7824, CG7841, CG7849, CG7857, CG7866, CG7871, CG7878, CG7879, CG7881, CG7889, CG7900,
CG7903, CG7914, CG7920, CG7943, CG7945, CG7950, CG7963, CG7966, CG7970, CG7974, CG7985, CG7987, CG7991, CG7997, CG8001, CG8003, CG8004, CG8010, CG8020, CG8026, CG8031, CG8032, CG8034, CG8036, CG8042,
CG8043, CG8046, CG8051, CG8054, CG8060, CG8064, CG8066, CG8067, CG8079, CG8089, CG8093, CG8097, CG8112, CG8128, CG8132, CG8142, CG8149, CG8155, CG8157, CG8159, CG8160, CG8173, CG8176, CG8180, CG8185,
CG8187, CG8191, CG8195, CG8197, CG8204, CG8206, CG8229, CG8237, CG8243, CG8249, CG8272, CG8281, CG8289, CG8292, CG8298, CG8300, CG8312, CG8314, CG8319, CG8320, CG8321, CG8323, CG8326, CG8353, CG8360,
CG8366, CG8372, CG8379, CG8388, CG8389, CG8401, CG8405, CG8419, CG8420, CG8435, CG8441, CG8446, CG8446-RE, CG8460, CG8461, CG8468, CG8478, CG8490, CG8500, CG8501, CG8507, CG8516, CG8520, CG8526, CG8531,
CG8545, CG8547, CG8569, CG8578, CG8600, CG8607, CG8613, CG8617, CG8620, CG8642, CG8646, CG8668, CG8671, CG8673, CG8675, CG8677, CG8679, CG8726, CG8728, CG8765, CG8768, CG8777, CG8778, CG8788, CG8810,
CG8814, CG8818, CG8834, CG8837, CG8839, CG8841, CG8861, CG8870, CG8892, CG8915, CG8924, CG8925, CG8927, CG8929, CG8939, CG8944, CG8950, CG8993, CG9003, CG9008, CG9018, CG9030, CG9044, CG9067, CG9068,
CG9084, CG9107, CG9114, CG9123, CG9135, CG9143, CG9147, CG9150, CG9171, CG9175, CG9184, CG9205, CG9215, CG9216, CG9240, CG9243, CG9257, CG9281, CG9288, CG9300, CG9302, CG9304, CG9328, CG9330, CG9331,
CG9332, CG9338, CG9344, CG9346, CG9356, CG9372, CG9380, CG9391, CG9399, CG9406, CG9427, CG9436, CG9449, CG9467, CG9469, CG9471, CG9480, CG9485, CG9525, CG9536, CG9547, CG9555, CG9577, CG9578, CG9581,
CG9586, CG9590, CG9599, CG9609, CG9626, CG9636, CG9641, CG9643, CG9646, CG9663, CG9667, CG9674, CG9706, CG9727, CG9743, CG9752, CG9775, CG9784, CG9795, CG9798, CG9799, CG9837, CG9839, CG9855, CG9875,
CG9890, CG9896, CG9902, CG9915, CG9917, CG9919, CG9920, CG9921, CG9922, CG9932, CG9933, CG9945, CG9948, CG9953, CG9961, CG9966, CG9967, CG9981, CG9986, CG9988, CG9992, Charon, chas, chb, Chc,
Chchd2, Chchd3, Chd1, Chd3, Chd64, CheA56a, CheB42c, CheB42c-RA, CheB93a, CheB93b, CheB93b-RA, cher, CHES-1-like, CHES-1-like-RA, CHES-1-like-RB, Chi, chic, chico, chif, chinmo, chk, CHKov1, CHKov2, ChLD3, chm,
chm-RA, Chmp1, CHMP2B, chn, CHOp24, Chpf, Chrac-14, Chrac-16, chrb, Chro, Cht11, Cht2, Cht8, ci, CIA30, Ciao1, CIAPIN1, cib, cic, cid, cin, cindr, Cip4, Cip4-RB, Cipc,
Cirl, Cisd2, Ciz1, ck, Cka, CkIalpha, CkIIalpha, CkIIalpha-i1, CkIIalpha-i3, CkIIbeta, ckn, Cks30A, Cks85A, cl, Clamp, Claspin, Clbn, Clc, ClC-a, ClC-b, ClC-c, Clic, CLIP-190, Cln3, Cln7,
Clp, ClpP, ClpX, CLS, clt, clu, cm, cmb, cmet, Cmpk, cn, cN-IIIB, Cnb, cnc, Cndp2, cni, cnir, cnir-RA, cnk, cnn, cno, Cnot4, CNPYb, Cnx99A, Coa7,
Coa8, Cog2, Cog3, Cog7, coil, Col4a1, cold, colt, comt, cona, Cont, conu, conv, Coprox, Coq10, Coq2, Coq3, Coq5, Coq6, Coq7, Coq8, Coq9, cora, CoRest, Corin,
corn, coro, corolla, Corp, Cortactin, corto, cos, Cox10, Cox17, COX4, COX5A, COX5B, COX6B, COX7A, COX7AL, COX7AL2, COX7B, COX7C, COX7CL, COX8, Cp110, Cp110-RC, Cp190, cpa, cpb,
Cpes, cpo, Cpr, Cpr49Ab, Cpr49Ab-RA, Cpr60D, Cpr62Ba, Cpr62Ba-RB, Cpr72Ec, Cpr73D, Cpsf100, Cpsf160, Cpsf5, Cpsf73, CPT2, cpx, CR14117, Crag, CRAT, crb, crc, CrebA, CrebB, CREG, Creld,
CRIF, crim, Crk, crm, CRMP, crn, crok, crol, CROT, crp, crq, Crtc, Cse1, Csk, Csl4, CSN1b, CSN3, CSN4, CSN5, CSN6, CSN7, CSN8, Csp, CstF50, CstF64,
csul, csw, ct, CT19744, cta, CtBP, CTCF, Ctf4, Cth, CtIP, ctp, Ctps, Ctr1A, Ctr1A-RA, Ctr9, ctrip, CtsB, CtsK1, CtsL1, CtsL4, cu, Cubn2, cue, cuff, Cul1,
Cul2, Cul3, Cul4, Cul5, Cul6, cup, cutlet, cv, cv-2, cv-c, cv-d, Cwc25, cyc, CycA, CycB, CycB3, CycC, CycD, CycE, CycG, CycH, CycH-RA, CycK, CycT, CycY,
Cyfip, CYLD, Cyp1, Cyp12a5, Cyp12c1, cyp33, Cyp40, Cyp4ac1, Cyp4ad1, Cyp4ae1, Cyp4d20, Cyp4e2, Cyp4p1, Cyp6a13, Cyp6a14, Cyp6a16, Cyp6a17, Cyp6a20, Cyp6a22, Cyp6a23, Cyp6a9, Cyp6u1, Cyp6v1, Cyp9f2, Cyp9h1,
cype, Cypl, cyr, CysRS, CysRS-m, cyst, Cyt-b5, Cyt-b5-r, Cyt-c-p, Cyt-c1, D, D1, D12, D19A, D19B, D2hgdh, d4, da, DAAM, Daao1, Dab, dac, Dad, Dad1, daed,
dah, Dak1-RA, dally, dao, dap, Dap160, dare, Dark, Datp, daw, Daxx, Dbct, dbe, dbeta3GnT, dbo, Dbp21E2, Dbp45A, Dbp73D, Dbp80, dbr, DCAF12, Dci, dco, Dcp-1, DCP1,
DCP2, Dcps, Dcr-1, Dcr-2, Dcr-2-RA, DCTN1-p150, DCTN2-p50, DCTN3-p24, DCTN4-p62, DCTN5-p25, DCTN6-p27, Dd, Ddx1, Ddx56, Deaf1, Debcl, DEF8, defl, Dek, Dek-RC, del, deltaCOP, deltaCOP-RB, Den1, DENR,
Der-1, Der-2, Dera, Desat1, Det, Df31, Dfd, Dg, Dgat2, Dgkepsilon, dgo, Dgp-1, dgrn, dgt1, dgt2, dgt3, dgt4, dgt5, dgt6, Dh31-R, Dh31-R-RA, Dh44, Dhc1, Dhc36C, Dhc64C,
dhd, Dhdds, Dhfr, Dhit, Dhod, DhpD, Dhpr, Dhrs4, Dhx15, dia, Diap1, Diap2, Dic1, did, didum, didum-RC, Diedel, Dif, dikar, Dim1, dind, Dip-B, Dip-C, DIP-epsilon, DIP1,
DIP1-RB, DIP2, Dip2-RA, Dis3, Dis3-RA, Dis3l2, disco, disco-r, disp, dj-1beta, dl, Dlc90F, dlg1, Dlg5, Dlic, Dlip1, Dlip2, Dlip3, Dlish, Dll, dlp, dlt, dm1, DMAP1, dmpd,
dmrt93B, dmrt99B, dmt, Dmtn, Dna2, Dnaaf5, DnaJ-1, DnaJ-60, DnaJ-H, DnaJ-H-RB, DNAlig1, DNAlig3, DNAlig4, dnc, dnk, dnt, Dnz1, Doa, dob, Doc1, Doc2, Doc3, dock, dod, Dok,
Dolk, dom, dome, dop, dor, Dora, dos, Dp, Dp1, dp22, dpa, Dpck, DPCoAC, Dph1, Dph2, Dph4, Dph5, Dpit47, Dpm2, Dpm3, dpp, DppIII, dpr14, dpr17, dpr17-RA,
dpr18, dpr19, dpr2, Dpy-30L1, Dr, Drak, Drat, dre4, Dredd, Dref, Drep-2-RC, Drep2, Drep4, Drgx, Drice, drk, drm, drn, dro6-RA, Droj2, Dronc, drongo, drongo-RC, drongo-RE, drosha,
Drp1, drpr, Drsl6, Dscam1, dsd, dsd-RA, dsh, Dsor1, Dsp1, dsx, dsx-c73A, Dtd, dtn, Dtwd2, Duba, DUBAI, dup, Dup99B, Dus1, Dus2, Dus3, Dus4, dUTPase, dve, dwg,
dx, Dyb, Dyb-RC, Dyrk2, Dyrk3, Dyro, Dys, Dysb, e, E(bx), E(Pc), e(r), E(spl)m3-HLH, E(spl)malpha-BFM, E(spl)mbeta-HLH, E(var)3-9, e(y)2, e(y)2b, e(y)3, E(z), E23, E2f1, E2f2, E3, E5,
ea, Eaat1, Eaf, Eaf6, eag, ear, eas, east, east-RB, eater, Eato, Eb1, Eb1-RA, Eb1-RF, ebd1, ebd2, ebi, ebo, ec, ecd, Echs1, eco, EcR, ECSIT, Ect3,
ed, ed-RA, Edc3, Edem1, Edem2, Edg84A, edl, EDTP, eEF1alpha1, eEF1alpha2, eEF1beta, eEF1delta, eEF1gamma, eEF2, eEF5, eEFSec, Efa6, eff, Efr, eg, Egfr, egg, egh, egl, Eglp1,
Eglp4, Egm, egr, Eh, Ehbp1, eIF1, eIF1A, eIF2alpha, eIF2B-gamma-RA, eIF2Balpha, eIF2Bbeta, eIF2Bdelta, eIF2Bepsilon, eIF2beta, eIF2Bgamma, eIF2D, eIF2gamma, eIF3a, eIF3b, eIF3c, eIF3d1, eIF3e, eIF3f1, eIF3g1, eIF3h,
eIF3i, eIF3j, eIF3k, eIF3l, eIF3m, eIF4A, eIF4B, eIF4E1, eIF4E6, eIF4EHP, eIF4G1, eIF4G2, eIF4H1, eIF5, eIF5B, eIF5B-RB, eIF6, Eip63E, Eip63F-1, Eip74EF, Eip75B, Eip78C, Ekar, elB, Elba2,
elg1, elgi, elm, EloA, EloB, EloC, Elp1, Elp2, Elp3, Elp5, Elp6, Elys, ema, emb, emc, EMC1, EMC10, EMC2A, EMC2B, EMC3, EMC4, EMC5, EMC6, EMC7, EMC8-9,
emei, emp, EMRE, ems, en, ena, enc, EndoA, EndoB, EndoG, EndoGI, endos, ENGase, Eno, enok, enok-RA, ens, ens-RA, Ent1, Ent2, Eogt, Epac, Epg5, Eph, Eph-RC,
Ephrin, Eps-15, epsilonCOP, Erasp, Ercc1, eRF1, eRF3, ergic53, erm, Ero1L, ERp44, ERp60, ERR, Es2, esc, escl, esg, Esyt2, et, Etf-QO, Etfb, ETHR, ETHR-RA, Etl1, Ets21C,
Ets96B, Ets97D, Evi5, ewg, exd, Exd2, exex, Exn, Exo70, Exo84, exo84-RA, exu, ey, eya, eyg, eyg-RA, f-cup, Fa2h, fab1, fabp, Fadd, faf, Faf2, Fak, fal,
Fam92, fan, Fancd2, FANCI, Fancl, Fancm, fand, fas, fas-RA, Fas1, Fas3, FASN1, Fatp1, Fatp3, fax, fbl, Fbl6, fbp, Fbp1, Fbw5, Fbxl4, FBXO11, Fbxo42, Fcp1, Fcp3C,
fd102C, fd96Cb, Fdh, fdl, Fdx1, Fdx2, FeCH, Fem-1, Fen1, fend, feo, FER, Fer1HCH, Fer1HCH-RB, Fer2LCH, Fer3, fest, Fgop2, fh, Fhos, Fib, Fibp, Fic, fidipidine, FIG4,
Fili, Fili-RC, Fim, Fim-RC, Fim-RD, Fip1, fipi, Fis1, Fit1, Fit2, Fitm, Fkbp12, Fkbp14, Fkbp39, Fkbp59, fl(2)d, Flacc, Flad1, FLASH, flfl, fliI, fln, Flo1, Flo2, flr,
flw, flz, Fmo-2, Fmr1, fmt, fng, Fnta, Fntb, foi, fok, fon, for, form3, form3-RA, FoxK, foxo, Fpgs1, Fpps, fra, fra-RA, fray, frc, FRG1, frj, Frl,
frtz, fru, fry, fs(1)h, fs(1)K10, fs(1)N, fs(1)Yb, Fs(2)Ket, fs(2)ltoPP43, fs(2)ltoPP43-RA, fs(2)ltoPP43-RB, fsd, Fsn, ftz-f1, fu, Fuca, FucT6, FucTB, Fum1, Fur1, fusl, futsch, fuz, fwd, fwe,
fws, fz, fz2, fz3, fz4, fzr, fzy, g, G9a, GAA1, Gabat, GABPI, Gadd45, Gale, galectin, galectin-RA, Galk, galla-1, galla-2, Galphaf, Galphai, Galphao, Galphaq, Galphas, Galt,
GalT1, gammaCOP, gammaSnap1, gammaTub23C, gammaTub37C, GAPcenA, Gapdh1, GAPsec, Gart, garz, gas, Gas41, Gasz, GatA, GATAd, GatB, GatC, gb, gbb, Gbeta13F, Gbeta5, Gbeta76C, Gbs-70E, GC1, GCC185,
GCC88, gce, gce-RA, GckIII, gcl, Gclc, Gclm, Gcn2, Gcn5, Gcna, GCS1, GCS2alpha, GCS2beta, gd, Gdap1, Gdap2, Gdh, Gdi, gdl, gdl-ORF39, Ge-1, Gef26-RC, GEFmeso, gek, Gel,
gem, Gem2, Gem3, geminin, Gen, gfA-RA, Gfat2, gft-RB, gfzf, Gga, Ggamma1, gh06087, ghi, gig, GIIIspla2, Gint3, Gip, Girdin, gish, Git, Gk1, Gk2, gkt, GLaz, GLaz-RA,
GlcAT-I, GlcAT-P, GlcAT-S, GlcT, Gle1, glec, Glg1, Gli, GlnRS, glo, Glo1, glob1, Glos, GLS, Glt, glu, GluProRS, GluRS-m, Glut4EF, Glyat, Glycogenin-RB, Glyctk, Glyp, GlyRS, Glys,
GM130, Gmap, Gmd, Gmer, GMF, Gmppa, GNBP3, Gnf1, Gnmt, Gnpat, Gnpnat, Gnptab, gny, goe, gol, Golgin104, Golgin245, Golgin84, Gorab, Gos28, Got1, Got2, Got2-RA, Gp150, Gp150-RC,
Gp210, Gp93, Gpat4, Gpdh1, Gpdh3, GPHR, Gpi1-RA, Gpo1, gpp, Gprk1, Gprk2, Gr28b, Gr5a, Gr61a, Gr63a, Gr97a, Graf, GramD1B, Grasp65, grass, grau, grh, Grip128, Grip163, Grip71,
Grip75, Grip84, Grip91, grk, grn, grnd, gro, grp, Grp170, grsm, Grx1, Grx3, Grx5, gry, gry-RB, gs, Gs1, Gs1l, gsb, Gsc, GstD1, GstD2, GstD3, GstD7, GstE10,
GstE12, GstE13, GstE14, GstE2, GstE5, GstO1, GstO2, GstO3, GstT1, GstT2, GstT3, GstT4, GstZ1, Gtp-bp, Gtpx, gudu, Gug, gukh, gus, gw, gwl, GXIVsPLA2, GYC, Gyc76C, Gycalpha99B,
Gycbeta100B, Gyg, gzl, H, H15, Hacd2, Hacl, Had2, Hakai, ham, hang, Hap40, Hasp, Haspin, Hat1, hay, HBS1, Hcf, Hcs, hd, HDAC1, HDAC3, HDAC4, HDAC4-RB, HDAC6,
HDAC6-RB, heca, hdm, He, hebe, Hecw, heix, Hel25E, Hel89B, Helz, Hem, HemK1, HemK2, hemo, Hen1, hep, heph, her, HERC2, Herc4, Herp, Hers, Hex-A, Hexim, Hexo2,
hfp, hfw, Hgsnat, HGTX, hh, Hibch, Hil, Hinfp, HINT1, HIP, HIP-R, Hip1, Hip14, HipHop, Hipk, HIPP1, Hira, His2Av, His3, His3.3A, His3.3B, His4:CG31611, HisCl1, HisRS, HisT,
hiw, Hk, HLH4C, Hmbs, Hmg-2, Hmgcl, Hmgcr, HmgD, Hmgs, HmgZ, Hml, Hmr, Hmt-1, Hmt4-20, Hmu, Hmu-RA, Hnf4, hng1, hng2, HnRNP-K, Ho, hob, hog, hoip, holn1,
homer, homer-RB, hook, hop, Hou, how, HP1b, HP1c, HP1D3csd, HP4, HP5, HP5-RB, Hph, hpo, hppy, Hpr1, HPS1, HPS4, Hr3, Hr38, Hr39, Hr78, Hr96, Hrb27C, Hrb87F,
Hrb98DE, Hrd3, hrg, hrm, Hrs, Hs2st, Hs6st, Hsc20, Hsc70-3, Hsc70-4, Hsc70-5, Hsdl2, Hsepi, Hsf, Hsl, Hsp110, Hsp26, Hsp60A, Hsp67Bc, Hsp68, Hsp70Ba, Hsp83, HSPBAP1, HSPC300, hth,
htk, htl, HtrA2, hts, htt, Hus1-like, HUWE1, Hyccin, hyd, Hydr1, Hydr2, Hyls1, hyx, hzg, I-2, Ibf1, Ibf2, ICA69, Ice1, Ice2, icln, Icmt, ics, ida, ida-RA,
idc, Ide, Idgf1, Idgf2, Idgf3, Idgf4, Idgf6, Idh, Idh-RC, Idh3a, Idh3b, Idh3g, Idi, if, ifc, Ifrd1, IFT43, IFT52, IFT57, Ih, Ih-RF, Ih-RH, ihog, IKKbeta, IKKepsilon,
IleRS, IleRS-m, Ilk, Ilp6, Ilp8, IM18, imd, Iml1, Imp, Impbeta11, ImpE3, ImpL2, inaE, inaF-C, inc, Incenp, Indy, ine, Ing3, Ing5, Ino80, Inos, INPP5E, InR, insb,
insv, IntS1, IntS10, IntS11, IntS12, IntS14, IntS2, IntS3, IntS4, IntS6, IntS8, IntS9, inv, Invadolysin, Inx2, Inx5, Ip259, IP3K1, IP3K1-RA, IP3K2, Ip6k, IPIP, Ipk1, Ipk2, iPLA2-VIA,
Ipo9, Ipp, Ir-RC, Ir31a, Ir48c, Ir60b, Ir60e, Ir76a, Irbp, Irbp18, Irc, ire-1-RC, Ire1, Irk1, Irk3, Irp-1A, Irp-1B, IRSp53, Iru, IscU, Isha, isoQC, Ist1, Iswi, ItgaPS5,
Itgbn, ITP, itpl1, itpl2, ix, Iyd, jagn, janA, janB, jar, Jarid2, Jasper, jb, jdp, jet, jet-RA, Jhbp4, Jhe2, Jheh1, Jheh2, JhI-21, JhI-26, jigr1, JIL-1, jim,
jing, JMJD5, JMJD6, JMJD7, jog-RB, Jon25Bi, Jon65Ai, jp, Jra, jtb, JTBR, jub, jumu, Jupiter, jvl, Jwa, Kah, Kank, Kap-alpha1, Kap-alpha3, Kap3, kappaB-Ras, Karybeta3, Kat60, kat80,
katanin-60-RA, kay, kcc, Kcmf1, KdelR, Kdm2, Kdm3, Kdm4A, Kdm4B, Kdm5, kdn, Kdsr, Keap1, Kebab, kek1, kek1-RA, kek4, kek5, kel, ken, kermit, key, KFase, Khc, Khc-73,
kibra, Kif3C, kin17, kipf, kis, kis-RA, kis-RC, kkv, kkv-RC, klar, Klc, KLHL18, Klp10A, Klp31E, Klp3A, Klp64D, Klp67A, Klp68D, Klp98A, klu, Kmn1, Kmn2, kmr, kn, ko,
koi, koi-RA, koko, koko-RF, Kots, KP78a, KP78b, Kpc1, Kpc2, Kr, Kr-h1, Kr-h2, kra, kraken, kri, krimp, Krn, KrT95D, krz, ksh, ksr, kst, kto, Ku80, Kua,
kug, kuk, kuk-RB, Kul, kune, kuz, Kyat, kz, L, l(1)10Bb, l(1)G0004, l(1)G0020, l(1)G0196, l(1)G0289, l(1)G0320, l(1)G0469, l(2)05287, l(2)05714, l(2)05714-RB, l(2)09851, l(2)10685, l(2)34Fc, l(2)34Fd, l(2)37Bb, l(2)37Cb,
l(2)37Cd, l(2)dtl, l(2)gd1, l(2)gl, l(2)k01209, l(2)k04810, l(2)k05819, l(2)k05819-RB, l(2)k09022, l(2)k09848, l(2)k09913, l(2)k10201, l(2)k14505, l(2)not2, l(2)SH0834, l(2)tid, l(3)04053, l(3)05822, l(3)07882, l(3)72Dn, l(3)72Dp, l(3)73Ah, l(3)76BDm, l(3)80Fg, l(3)80Fj,
l(3)82Fd-RB, l(3)82Fd-RG, l(3)82Fd-RJ, l(3)82Fd-RM, l(3)82Fd-RN, l(3)82Fd-RQ, l(3)87Df, l(3)L1231, l(3)mbn, l(3)mbt, l(3)neo43, l(3)psg2, L2HGDH, La, La2, lab, Lac, lace, Lam, lama, LamC, Lamp1, Lamtor1, Lamtor5, LanA,
LanB1, LanB2, lap, Lap1, Lar, lark, larp, Larp4B, Larp7, Las, Lasp, lawc, lbe, lbk, lbk-RA, lbl, lbm, LBR, Lcp2, Lcp3, Lcp9, Ldaf1, ldbr, lds, Leash,
lectin-22C, lectin-24Db, lectin-28C, lectin-33A, Lectin-galC1, Lerp, Lerp-RA, Letm1, LeuRS, LeuRS-m, levy, lft, lgs, Lhr, lic, lig, lili, lilli, Lim1, LIMK1, lin, lin-52, Lint-1, Lint-O, Lip4,
Liprin-alpha, Liprin-beta, Liprin-gamma, Lipt1, Lis-1, Lk6, Lkb1, LKRSDH, LManI, LManII, lmgA, lmgB, Lmpt, lncRNA:CR32368, Lnk, Lnpk, loaf, lobo, loco, loj, lok, lola, lolal, Lon, loqs,
lost, LPCAT, Lpin, LpR2, Lpt, lqf, lqfR, Lrch, LRP1, Lrp4, Lrpprc2, LRR, Lrr47, Lrrk, Lsd-1, LSm-4, LSm1, Lsm10, Lsm10-RA, Lsm12a, LSm3, LSm7, lsn, Lst8, lt,
Ltn1, LTV1, luna, lush, lute, lva, lwr, LysB, LysRS, LysS, Lztr1, m-cup, M1BP, M6, M7BP, mab-21, mAcon1, Mad, Mad1, mad2, Madm, mael, maf-S, Maf1, MAGE,
Magi, mago, MagR, magu, mahe, mahj, Mal-B2, mam, mamo, mamo-RC, MAN1, Manf, Map205, Map60, MAPk-Ak2, Marcal1, Marf, Marf1, mars, mask, Mat1, Mat89Ba, mats, Mau2, mav,
Max, mbc, mbc-RA, MBD-like, MBD-R2, mbf1, mbl, mbm, mbo, Mbs, Mbs-RA, mbt, Mccc1, Mccc2, Mcm10, Mcm2, Mcm5, Mcm6, Mcm7, Mco4, MCPH1, Mcr, Mct1, Mctp, MCTS1,
MCU, mdcds_23070, Mdh1, Mdh2, mdlc, mdu, mdy, me31B, Mec2, Med, MED1, MED10, MED11, MED14, MED15, MED16, MED17, MED18, MED19, MED20, MED21, MED22, MED23, MED24, MED25,
MED26, MED27, MED28, MED30, MED31, MED4, MED6, MED7, MED8, MED9, Mef2, mEFG1, mEFTs, mEFTu1, Megf8, mei-217, mei-218, mei-38, mei-41, mei-9, mei-P22, mei-P26, mei-S332, mei-W68, Meics
